microRNA set: Atg8-specific peptidase activity (GO:0019786)
Species: Homo sapiens
Database: miEAA, GO Annotations indirect mature

microRNAs (7):
- hsa-let-7b-5p
- hsa-miR-124-3p
- hsa-miR-192-5p
- hsa-miR-215-5p
- hsa-miR-24-3p
- hsa-miR-34a-5p
- hsa-miR-877-3p
